Relations of Homo sapiens BRSK1 in MSigDB transcription factor motif sets, through Pathway Commons

BRSK1 has its expression controlled by AHR; ATF3; LMO2; NF1; SP1; SP3; TCF3; TFCP2; ZEB1.